Organism: Mus musculus
Source: MSigDB 2026.2.Mm, Mammalian Phenotype Ontology

Members (21):
Ptgs2, Nos3, Mpv17, Cd2ap, Esr1, E2f2, Fas, Cebpb, Crim1, Gdnf, Lepr, Lyn, Vegfa, Lep, Nphs2, Pgap3, Gne, Bag6, Ren1, Golm1, Bcl2

Gene set: MP_RENAL_GLOMERULUS_HYPERTROPHY
increase in the bulk size of the capillary loops of the kidney that normally function as a filtration unit, due to cell enlargement
Exact source: MP:0011294
